# Megalencephaly-Polymicrogyria-Polydactyly-Hydrocephalus Syndrome 1

Organism: Homo sapiens
Source: Rat Genome Database disease ontology annotations
Evidence codes: IAGP association of genotype and phenotype

Genes annotated directly (2):
- ZEB2 (zinc finger E-box binding homeobox 2): IAGP from ClinVar PMID:25741868
- PIK3R2 (phosphoinositide-3-kinase regulatory subunit 2): IAGP from ClinVar; IAGP from OMIM; IAGP from ClinVar PMID:16357568; 5 more

Identifier: DOID:9009086
Synonyms: MPPH1; PIK3R2-RELATED CONDITION
Parent terms: is a Megalencephaly-Polymicrogyria-Polydactyly-Hydrocephalus Syndrome
